Organism: Homo sapiens
Source: miEAA, NPInter mature

microRNAs (55):
- hsa-miR-100-3p
- hsa-miR-101-3p
- hsa-miR-1264
- hsa-miR-1271-5p
- hsa-miR-129-2-3p
- hsa-miR-1305
- hsa-miR-1468-5p
- hsa-miR-16-2-3p
- hsa-miR-181c-3p
- hsa-miR-182-3p
- hsa-miR-1910-5p
- hsa-miR-195-3p
- hsa-miR-1976
- hsa-miR-223-3p
- hsa-miR-297
- hsa-miR-302a-3p
- hsa-miR-302b-3p
- hsa-miR-302c-3p
- hsa-miR-302d-3p
- hsa-miR-3163
- hsa-miR-34b-3p
- hsa-miR-369-3p
- hsa-miR-373-3p
- hsa-miR-379-3p
- hsa-miR-411-3p
- hsa-miR-4264
- hsa-miR-4282
- hsa-miR-4289
- hsa-miR-4328
- hsa-miR-450b-3p
- hsa-miR-509-3p
- hsa-miR-510-5p
- hsa-miR-513a-3p
- hsa-miR-543
- hsa-miR-548s
- hsa-miR-548t-5p
- hsa-miR-548u
- hsa-miR-551b-3p
- hsa-miR-573
- hsa-miR-581
- hsa-miR-587
- hsa-miR-592
- hsa-miR-593-3p
- hsa-miR-607
- hsa-miR-616-3p
- hsa-miR-649
- hsa-miR-656-3p
- hsa-miR-664a-3p
- hsa-miR-675-3p
- hsa-miR-758-3p
- hsa-miR-760
- hsa-miR-888-3p
- hsa-miR-9-3p
- hsa-miR-922
- hsa-miR-96-3p

microRNA set: PHIP
